Pathway: brain-derived neurotrophic factor signaling pathway
Species: Rattus norvegicus
Database: Rat Genome Database Pathway Ontology annotations
Description: The brain-derived neurotrophic factor (BDNF) signaling pathway plays important roles in the growth, differentiation and survival of neurons, particularly the striatal neurons. BDNF signals via the tropomyosin-related kinase receptor type B (TrkB) to activate PKC, PI3K-AKT and MAPK/ERK intracellular pathways. Impaired BDNF signaling contributes to the pathogenesis of conditions such as Huntington Disease (HD) and psychiatric disorders. Upregulation, on the other hand, is associated with several malignancies.
Identifier: PW:0000572
Parent terms: is a neurotrophic factor signaling pathway
Evidence codes: ISO sequence orthology

Genes annotated directly (6):
- Bdnf (brain-derived neurotrophic factor): ISO PMID:23670594
- Frs2 (fibroblast growth factor receptor substrate 2): ISO PMID:23670594
- Grb2 (growth factor receptor bound protein 2): ISO PMID:23670594
- Ntrk2 (neurotrophic receptor tyrosine kinase 2): ISO PMID:23670594
- Shc1 (SHC adaptor protein 1): ISO PMID:23670594
- Tiam1 (TIAM Rac1 associated GEF 1): ISO PMID:23670594
